Gene list: PMC3412851-pone.0042377.s001.xls-110T Vs 110N down-Unnamed 22
Species: Homo sapiens
Database: Enrichr library Rummagene signatures
Study: PMC3412851
Set type: gene sets mined from supplementary tables of open-access papers
Resource: https://rummagene.com/

Labelled down (396):
RABL2B, MPC2, GALNT9, BLTP2, SPATA6, MAPKAP1, ITCH, ZNF282, RNF115, LPP, GRID1, CTIF, ST3GAL3, H2AZ2, APOE, SELL, CD36, OPCML, AXDND1, POLR3GL, SSX6P, NOX4, HRH1, TNFSF10, CIRBP,
BZW1, SLC16A1, GPR132, ZNF710, CCAR1, PRKCE, SSX4B, DMAC2, ENTHD1, TOP1, CYB5D2, INO80D, SYN2, HOXD9, PHC3, WDR35, PCBD2, HJV, USP54, FKBP1A, TCF21, HDHD5, SETSIP, EHBP1, XKR4,
POLA1, TLN2, TMEM70, AKR1C1, ZBTB46, SLC41A1, PTPRG, MICAL2, CCDC74B, ALG13, SF1, DDX5, OSTF1, TSHZ2, ATP1A1, DCAF8, ZDHHC4, HNRNPDL, SDCBP2, RABGAP1L, RBM14-RBM4, PCDH11X, PLXNA4, SIAE, DENND1A,
FUCA2, BORCS8, CNOT4, FYRD1, AKR1C4, GLIS3, CAPN7, CNTROB, TSC22D2, ENOX1, ROBO2, ADGRV1, ARHGEF7, SSX1, ZFHX2, AFF1, NTN4, HOXD8, TMEM245, ADPGK, NMRK1, TEX264, KIAA1671, FANK1, FANCD2,
SSX8P, ZEB2, OAZ1, LMAN2L, MRPL19, TSC1, MATN3, TFDP2, VCF1, KCNAB1, PDIK1L, AIFM1, HOXB13, COXFA4L2, MIGA1, TAF9B, STARD4, BDNF, HEXIM1, DISP1, SPECC1L, MLLT10, KCNQ1, OGFOD3, PITPNM2,
ST7, ZFP91, RABL2A, KLHDC9, HEXIM2, RBM34, CDC50B, SNRPC, SCARB2, WBP2NL, SOD2, VTI1A, SSX4, STON1, ACSM5, RABL3, SERPINB9, WNK3, CBR3, HDAC7, SSX7, STAG2, GSTM3, NUDT17, ALG1,
CTDP1, BBX, SSX3, CPEB1, RBM39, FIBCD1, CEL, AHI1, STON1-GTF2A1L, ZNF667, AK4, PHC2, GCFC2, STON2, SCAI, PKHD1, RO60, PRRC2C, RNF186, UGDH, ZNF287, SSX9P, DCAF6, MIDEAS, BABAM2,
MDM2, ZFAND1, SPIN1, TANC1, TFDP3, RBKS, ELK4, NR2C2, DGKB, NEGR1, TFDP1, PDS5A, NEBL, GNA14, RERE, CTSK, PPARD, TRIM23, TCERG1L, APPBP2, HOXC10, AKR1C3, NDST3, KTI12, CASTOR3P,
HNRNPU, GALNT1, ANKRD34A, CD59, EDA, HOXA5, RTN4IP1, DACH2, MAGI1, GAS6, WDR81, MPDU1, COLEC11, RHCE, FOXO1, SMIM14, BORCS8-MEF2B, NUDT16, ADGB, RB1CC1, GLG1, SMN2, ADCY10, SSX2, PLEKHA4,
SDK2, PDE4D, SLC24A2, TRAPPC13, BRCA1, ACOT1, HSD17B14, RPA1, FER, FAM47E, MYSM1, LYG1, PFN2, DNAJC3, RREB1, CLMN, HS3ST4, HOXB5, ACP1, NCBP1, LRRC8A, NGRN, PPARA, RAB3GAP2, WAC,
PTK7, SERF1B, ESD, MYCBP2, FOXK2, NREP, ELAPOR2, PCDH17, SSX2B, ARHGAP18, SMARCA5, AP3B2, HOXB3, ZMPSTE24, CFAP206, YME1L1, COMMD10, RASA2, PRKCQ, IP6K2, RBM14, SLC22A5, FAM47E-STBD1, QSOX1, NUDT15,
HIF1A, NNT, HOXD10, PDZK1, ELOA, NR4A1, RALGAPA1, AGAP1, FKBP1C, PDE11A, GCSH, ACOT2, CD160, TMEM131, PRKCH, SERF1A, EYA4, AKR1C2, RFXANK, ERC2, ZSWIM8, COPG2, GPHRB, COL9A3, LAIR2,
SOX15, MEF2B, UBE2Q1, NEDD4L, EFCAB3, LIX1L, SUCLA2, PDZK1P1, METAP1, EGFLAM, WT1, NAT8B, RHD, POP4, CTNNA2, SET, RANBP2, LAIR1, SVIL, RAD51, ADAMTSL1, PPP2R2D, AK4P3, VHL, MLH1,
SEMA6D, ANKRD35, RCC1, PAM, SHMT2, TPM3, RAPGEF3, MDM4, SRSF1, GALNT15, MCPH1, TPST2, HOXB6, PCMTD1, ASXL2, PEX11B, WASL, PPP5C, TXNIP, AGBL4, LIN7C, SCCPDH, GTF2A1L, SMPD1, MRRF,
SH3YL1, CCDC7, DPP4, LRP8, HYCC2, GPHRA, SERINC5, PIAS3, CCDC74A, GTPBP1, HEXD, CATSPER2, COPA, ZZEF1, GTF2I, POLR3C, SMN1, DTWD2, RYK, ALG1L2, SSX5, NR3C1, PCDH11Y, LAMTOR3, ADAMTS9,
UCHL5, TXNDC12, CAB39, CASTOR2, DDX3X, TBL1XR1, ADAMTS15, RARS2, FAM151B, ABCC5, ITGA10, PAK1IP1, TRAPPC1, MAL, MAGI2, SP3, PHKA1, NAT8, KCNMA1, PEAK1, CCNDBP1
